negative regulation of natural killer cell degranulation
Mus musculus, Gene Ontology annotations

Any process that stops, prevents, or reduces the rate of natural killer cell degranulation.

Identifier: GO:0043322
Synonyms: down regulation of natural killer cell degranulation; down-regulation of natural killer cell degranulation; downregulation of natural killer cell degranulation; negative regulation of natural killer cell granule exocytosis; negative regulation of NK cell degranulation; negative regulation of NK cell granule exocytosis
Parent terms: is a negative regulation of leukocyte degranulation; is a regulation of natural killer cell degranulation; is a negative regulation of natural killer cell mediated cytotoxicity
Regulates: negatively regulates natural killer cell degranulation
Aspect: biological process
Evidence codes: IMP mutant phenotype

Genes annotated directly (1):
- Lgals9 (lectin, galactose binding, soluble 9): involved in, IMP PMID:23408620
